abnormal spleen marginal zone macrophage morphology
Mus musculus, Mouse Genome Informatics, Mammalian Phenotype annotations of single-gene genotypes

any structural anomaly of the cells present in the splenic marginal zone and are involved in the recognition and clearance of material, such as pathogen-derived material, from the splenic circulation

Identifier: MP:0008240
Synonyms: abnormal ER-TR9 positive cells; abnormal splenic marginal zone macrophage morphology
Parent terms: is a abnormal spleen marginal zone morphology; is a abnormal macrophage morphology

Genes whose perturbation gives this phenotype (4):
- Bcl3 (B cell leukemia/lymphoma 3): Bcl3<tm1Sbn>/Bcl3<tm1Sbn> PMID:9133427
- Ighm (immunoglobulin heavy constant mu): Ighm<tm1Cgn>/Ighm<tm1Cgn> PMID:15004164
- Nfkb2 (nuclear factor of kappa light polypeptide gene enhancer in B cells 2, p49/p100): Nfkb2<tm1Sbn>/Nfkb2<tm1Sbn> PMID:9432973
- Nkx2-3 (NK2 homeobox 3): Nkx2-3<tm1Hha>/Nkx2-3<tm1Hha> PMID:10790368
